Organism: Homo sapiens
Source: Harmonizome dataset CTD Gene-Chemical Interactions
Set type: chemical
Association: gene-chemical associations by manual literature curation
Measurement: association by literature curation

Genes (8):
GABRA3 GABRB3 GABRB1 GABRA1 GABRG2 GABRR1 GABRB2 GABRA2

Set: 1-(4-ethynylphenyl)-4-propyl-2,6,7-trioxabicyclo(2.2.2)octane
Link: http://ctdbase.org/detail.go?type=chem&acc=C091518
